Set: VHLL
Species: Homo sapiens
Database: Harmonizome dataset Pathway Commons Protein-Protein Interactions
Description: von Hippel-Lindau tumor suppressor-like. Von Hippel-Lindau (VHL) tumor suppressor protein is a component of an E3 ubiquitin ligase complex that selectively ubiquitinates the alpha subunit of the hypoxia-inducible factor (HIF) transcription factor for proteasome-mediated degradation. Inactivation of VHL causes VHL disease and sporadic kidney cancer. This gene encodes a VHL homolog that lacks one of two key domains necessary for VHL function. This gene may contribute to the regulation of oxygen homeostasis and neovascularization during placenta development. This gene is intronless, and can also be interpreted as a retrotransposed pseudogene of the VHL locus located on chromosome 3. However, the protein is represented in this RefSeq due to evidence in PMID:14757845 that strongly suggests it is translated. The same publication also indicates that this protein binds HIF alpha but fails to recruit the E3 ubiquitin ligase complex, and it therefore functions as a dominant-negative VHL protein and a protector of HIF alpha. [provided by RefSeq, Jan 2010] (NCBI Entrez Gene Database, 391104)
Link: http://www.ncbi.nlm.nih.gov/gene/391104
Set type: interacting protein
Association: protein-protein associations from low-throughput or high-throughput protein-protein interaction data
Measurement: association by data aggregation

Genes (1):
HIF1A
